GO term: 18S rRNA cytidine N-acetyltransferase activity
Species: Drosophila melanogaster
Database: Gene Ontology annotations
Description: Catalysis of the reaction: a cytidine in 18S rRNA + acetyl-CoA + ATP + H2O = an N(4)-acetylcytidine in 18S rRNA + ADP + phosphate + CoA + H+.
Identifier: GO:1990883
Parent terms: is a N-acetyltransferase activity; is a catalytic activity, acting on a rRNA
Aspect: molecular function
Evidence codes: IBA biological aspect of ancestor; IEA electronic annotation

Genes annotated directly (1):
- l(1)G0020 (lethal (1) G0020): enables, IBA; IEA
